Disease: hypomelanosis of Ito
Species: Homo sapiens
Database: Rat Genome Database disease ontology annotations
Description: A skin disease that is characterized by distinctive skin changes, in which areas of the body lack skin color (hypopigmentation).
Identifier: DOID:3156
Synonyms: Bloch-Siemans syndrome; HMI; incontinentia pigmenti achromians; incontinentia pigmenti achromians syndrome; incontinentia pigmenti syndrome; incontinentia pigmenti, type I
Parent terms: is a Bloch-Sulzberger syndrome; is a Hypopigmentation
Evidence codes: IAGP association of genotype and phenotype

Genes annotated directly (1):
- IKBKG (inhibitor of nuclear factor kappa B kinase regulatory subunit gamma): IAGP from ClinVar; IAGP from ClinVar PMID:11590134; IAGP from ClinVar PMID:15229184; 5 more
